Organism: Homo sapiens
Source: MSigDB 2026.2.Hs, Human Phenotype Ontology

Members (130):
NCAPG2 PTEN SLC19A1 IL27RA ZBTB24 PIK3CG GINS3 RPA1 FOXN1 FAS STING1 ORAI1 C1GALT1C1 ICOSLG IL7R IL2RG PSMB4 TLR7 ADAMTS3 SKIC2 RAP1B USP8 MTHFD1 TCIRG1 STK4
GALE JAK3 TTI2 SKIC3 CDH23 CD247 SMARCAL1 TERC EPG5 RAC2 TERT ADA LBR PNP TINF2 AK2 CDCA7 PRIM1 GFI1 IL6ST TTC7A HELLS DMRT2 PIK3R1 CTPS1
ITPR3 BRAF BCL11B TNFAIP3 SAT1 TFR2 FBXL4 RAG2 CLPB USP48 MAN2B2 ADA2 PSMB9 CCBE1 STAT2 NBN SRP19 IL7 YWHAZ SPP1 TCN2 ATRX RRAS2 STAT4 RAG1
FCHO1 CHD7 PI4KA IL36RN CD3E ACP5 TRAF3 CASP10 UHRF1 IRAK1 NAE1 CORO1A TPP2 GINS1 G6PC3 PTPRC TOM1 FASLG LAT IFIH1 WAS MDM4 RMRP NHEJ1 ELANE
CTNNBL1 SPRED2 PGM3 ATM FAT4 AP1S3 PTCRA CYBC1 SGPL1 DEF6 SAMD9 TP53 NR3C1 CXCR4 RC3H1 COPZ1 RBSN MYSM1 STAT1 DCLRE1C MSN CTLA4 EXTL3 GATA2 UNC119
CD3D XRCC4 GTF2H5 DNMT3B NAF1

Gene set: HP_DECREASED_TOTAL_LYMPHOCYTE_COUNT
Decreased total lymphocyte count. A reduced number of lymphocytes in the blood. [https://orcid.org/0000-0002-0736-9199]
Exact source: HP:0001888
